Organism: Bos taurus
Source: Gene Ontology annotations
Aspect: biological process
Evidence codes: IEA electronic annotation; ISS sequence or structural similarity

Genes annotated directly (5):
- ANKRD54 (ankyrin repeat domain 54): involved in, ISS
- GLUL (glutamate-ammonia ligase): involved in, ISS
- INHBA (inhibin subunit beta A): involved in, ISS; IEA
- STAT3 (signal transducer and activator of transcription 3): involved in, IEA; ISS
- STAT5B (signal transducer and activator of transcription 5B): involved in, IEA; ISS

Genes annotated directly: involved in, IEA (11):
KDM1A, MED1, ISG15, ACVR1B, RHEX, HMGB2, NCKAP1L, GATA1, TAL1, ETS1, ABCB10

GO term: positive regulation of erythrocyte differentiation
Any process that activates or increases the frequency, rate or extent of erythrocyte differentiation.
Identifier: GO:0045648
Synonyms: positive regulation of RBC differentiation; positive regulation of red blood cell differentiation; up regulation of erythrocyte differentiation; up-regulation of erythrocyte differentiation; upregulation of erythrocyte differentiation
Parent terms: is a positive regulation of myeloid cell differentiation; is a regulation of erythrocyte differentiation
Regulates: positively regulates erythrocyte differentiation
